Organism: Homo sapiens
Source: CellMarker 2.0
Tissue: Brain
Condition: Pediatric ependymoma

Marker genes (4):
- AQP4 (aquaporin 4): experiment (PMID 32663469)
- S100B (S100 calcium binding protein B): experiment (PMID 32663469)
- ALDOC (aldolase, fructose-bisphosphate C): experiment (PMID 32663469)
- GFAP (glial fibrillary acidic protein): experiment (PMID 32663469)

Cell type: Astrocyte, Brain, Pediatric ependymoma
Cell Ontology: CL:0000127
Papers: Single-Cell RNA-Seq Reveals Cellular Hierarchies and Impaired Developmental Trajectories in Pediatric Ependymoma. Cancer cell 2020 (PMID 32663469)
